Organism: Gallus gallus
Source: Gene Ontology annotations
Aspect: molecular function
Evidence codes: IBA biological aspect of ancestor; IEA electronic annotation

Genes annotated directly (6):
- PLD4 (phospholipase D family member 4): enables, IEA
- EXO1: enables, IEA; IBA
- PLD3 (phospholipase D family member 3): enables, IEA
- DCLRE1C (DNA cross-link repair 1C): enables, IBA
- DCLRE1A (DNA cross-link repair 1A): enables, IBA; IEA
- DCLRE1B (DNA cross-link repair 1B): enables, IBA

Further genes annotated to more specific terms (1):
MGME1

GO term: 5'-3' DNA exonuclease activity
Catalysis of the sequential cleavage of mononucleotides from a free 5' terminus of a DNA molecule.
Identifier: GO:0035312
Synonyms: 5'-3' exodeoxyribonuclease activity
Parent terms: is a 5'-3' exonuclease activity; is a DNA exonuclease activity, producing 5'-phosphomonoesters
Child terms with annotated genes: single-stranded DNA 5'-3' DNA exonuclease activity (2); double-stranded DNA 5'-3' DNA exonuclease activity (1)
